Retinopathy arteriosclerotic
Homo sapiens, Enrichr library Rare Diseases AutoRIF Gene Lists

Set type: genes associated with a disease
Resource: https://amp.pharm.mssm.edu/geneshot/

Genes (13):
- HBA1 (hemoglobin subunit alpha 1)
- MAL (mal, T cell differentiation protein (MAL blood group))
- COIL (coilin)
- AGT (angiotensinogen)
- ERG (ETS transcription factor ERG)
- RPE (ribulose-5-phosphate-3-epimerase)
- ACE (angiotensin I converting enzyme)
- ADA (adenosine deaminase)
- HGF (hepatocyte growth factor)
- MVP (major vault protein)
- MSC (musculin)
- OLAH (oleoyl-ACP hydrolase)
- PAM (peptidylglycine alpha-amidating monooxygenase)
